# resistance to chemicals: decreased (chlorpromazine)

Organism: Saccharomyces cerevisiae S288C
Source: Saccharomyces Genome Database phenotype annotations

Genes whose perturbation gives this phenotype (192):
- SKA1: null, heterozygous diploid, systematic mutation set PMID:24360837
- YBR292C: null, heterozygous diploid, systematic mutation set PMID:24360837
- HOS2: null, classical genetics PMID:18487345
- APM2: null, homozygous diploid, systematic mutation set PMID:24360837
- LFT1 (Lft1p): null, heterozygous diploid, systematic mutation set PMID:24360837; null, homozygous diploid, systematic mutation set PMID:24360837
- VPS74: null, homozygous diploid, systematic mutation set PMID:24360837
- RAM1: null, homozygous diploid, systematic mutation set PMID:24360837
- SWR1: null, heterozygous diploid, systematic mutation set PMID:24360837
- SLM5: null, heterozygous diploid, systematic mutation set PMID:24360837
- YCL001W-A: null, heterozygous diploid, systematic mutation set PMID:24360837
- SWD3: null, large-scale survey PMID:10407277; null, classical genetics PMID:11752412
- SWC3: null, homozygous diploid, systematic mutation set PMID:24360837
- LIN1: null, heterozygous diploid, systematic mutation set PMID:24360837
- VPS38: null, homozygous diploid, systematic mutation set PMID:24360837
- NGG1: null, classical genetics, increased sensitivity to treatment with chlorpromazine at the MIC75 concentration where 30 μM is the PMID:28087837; null, systematic mutation set, increased sensitivity to treatment with chlorpromazine at a concentration of 180 μM, just below the  PMID:28087837
- NEO1: null, heterozygous diploid, systematic mutation set PMID:14718172
- SSS1: null, heterozygous diploid, systematic mutation set PMID:14718172
- NEM1: null, homozygous diploid, systematic mutation set PMID:24360837
- ELO2: null, heterozygous diploid, systematic mutation set PMID:24360837
- SIT4: null, heterozygous diploid, systematic mutation set PMID:24360837
- MSH2: null, heterozygous diploid, systematic mutation set PMID:24360837
- PHO89: null, heterozygous diploid, systematic mutation set PMID:24360837
- VPS35: null, heterozygous diploid, systematic mutation set PMID:24360837; null, homozygous diploid, systematic mutation set PMID:24360837
- HEH2: null, heterozygous diploid, systematic mutation set PMID:24360837
- PRY2: null, heterozygous diploid, systematic mutation set PMID:24360837
- IES6: null, homozygous diploid, systematic mutation set PMID:24360837
- MDL1: overexpression, classical genetics, increased sensitivity to chlorpromazine based on reduction in growth rate relative to wt PMID:39065789
- COX17: null, heterozygous diploid, systematic mutation set PMID:24360837
- SPP1: null, classical genetics PMID:11752412
- EGD1: null, classical genetics PMID:18806213
- YCR050C: null, heterozygous diploid, systematic mutation set PMID:24360837
- PEP8: null, heterozygous diploid, systematic mutation set PMID:24360837; null, homozygous diploid, systematic mutation set PMID:24360837
- MAL31: null, heterozygous diploid, systematic mutation set PMID:24360837
- VPS30: null, homozygous diploid, systematic mutation set PMID:24360837
- HTZ1 (histone H2AZ): null, heterozygous diploid, systematic mutation set PMID:24360837
- DEF1: null, homozygous diploid, systematic mutation set PMID:24360837
- LAA1: null, large-scale survey PMID:10407277; null, homozygous diploid, systematic mutation set PMID:24360837
- TVP23: null, homozygous diploid, systematic mutation set PMID:24360837
- RPL32: null, heterozygous diploid, systematic mutation set PMID:14718172
- VAM10: null, homozygous diploid, systematic mutation set PMID:24360837
- RDS1: null, classical genetics, increased sensitivity to treatment with chlorpromazine at the MIC75 concentration where 30 μM is the PMID:28087837; null, systematic mutation set, increased sensitivity to treatment with chlorpromazine at a concentration of 180 μM, just below the  PMID:28087837
- HCM1: null, heterozygous diploid, systematic mutation set PMID:24360837
- EAF1: null, heterozygous diploid, systematic mutation set PMID:24360837
- CTP1: null, heterozygous diploid, systematic mutation set PMID:24360837
- TRS33: null, homozygous diploid, systematic mutation set PMID:24360837
- TPN1 (Tpn1p): null, large-scale survey PMID:10407277
- BUR2: null, heterozygous diploid, systematic mutation set PMID:14718172; null, classical genetics, increased sensitivity to treatment with chlorpromazine at the MIC75 concentration where 30 μM is the PMID:28087837; null, systematic mutation set, increased sensitivity to treatment with chlorpromazine at a concentration of 180 μM, just below the  PMID:28087837
- MON2: null, heterozygous diploid, systematic mutation set PMID:24360837
- SSN8: null, systematic mutation set, increased sensitivity to treatment with chlorpromazine at a concentration of 180 μM, just below the  PMID:28087837
- VBA2: null, heterozygous diploid, systematic mutation set PMID:24360837
- RRT12: null, heterozygous diploid, systematic mutation set PMID:24360837
- SEC4: null, heterozygous diploid, systematic mutation set PMID:24360837
- TOM71: null, heterozygous diploid, systematic mutation set PMID:24360837
- YCR087C-A: null, heterozygous diploid, systematic mutation set PMID:24360837
- YCR025C: null, heterozygous diploid, systematic mutation set PMID:24360837
- YCR043C: null, heterozygous diploid, systematic mutation set PMID:24360837
- PHO87: null, heterozygous diploid, systematic mutation set PMID:24360837
- CKB2: null, homozygous diploid, systematic mutation set PMID:24360837
- VPS28: null, homozygous diploid, systematic mutation set PMID:24360837
- YMR031W-A: null, heterozygous diploid, systematic mutation set PMID:24360837
- PSF3: null, heterozygous diploid, systematic mutation set PMID:24360837
- GDH2: null, heterozygous diploid, systematic mutation set PMID:24360837
- VPS9: null, homozygous diploid, systematic mutation set PMID:24360837
- ACS2: null, heterozygous diploid, systematic mutation set PMID:24360837
- PMP1: null, heterozygous diploid, systematic mutation set PMID:24360837
- VPS13: null, homozygous diploid, systematic mutation set PMID:24360837
- OPI3: null, classical genetics PMID:18806213
- IPT1: null, heterozygous diploid, systematic mutation set PMID:14718172; null, homozygous diploid, systematic mutation set PMID:24360837
- ADH4: null, heterozygous diploid, systematic mutation set PMID:14718172
- VPS52: null, heterozygous diploid, systematic mutation set PMID:24360837
- RCY1 (Rcy1p): null, large-scale survey PMID:10407277; null, heterozygous diploid, systematic mutation set PMID:24360837
- RAP1: null, heterozygous diploid, systematic mutation set PMID:14718172
- YIP4: null, homozygous diploid, systematic mutation set PMID:24360837
- APL6: null, heterozygous diploid, systematic mutation set PMID:24360837
- YKL111C: null, heterozygous diploid, systematic mutation set PMID:14718172
- SRO9: null, heterozygous diploid, systematic mutation set PMID:14718172
- VPS29: null, homozygous diploid, systematic mutation set PMID:24360837
- GGA2: null, homozygous diploid, systematic mutation set PMID:24360837
- YBR284W: null, heterozygous diploid, systematic mutation set PMID:24360837
- SDC1: null, classical genetics PMID:11752412
- BRE1: null, large-scale survey PMID:10407277
- SWH1: null, homozygous diploid, systematic mutation set PMID:24360837
- SGF11: null, systematic mutation set, increased sensitivity to treatment with chlorpromazine at a concentration of 180 μM, just below the  PMID:28087837
- KRE33: null, heterozygous diploid, systematic mutation set PMID:24360837
- RHB1: null, heterozygous diploid, systematic mutation set PMID:24360837
- PER1: null, heterozygous diploid, systematic mutation set PMID:24360837
- TRS20: null, heterozygous diploid, systematic mutation set PMID:24360837
- TIM54: null, heterozygous diploid, systematic mutation set PMID:24360837
- ATG15: null, classical genetics PMID:18806213; null, heterozygous diploid, systematic mutation set PMID:24360837
- YLR171W: null, homozygous diploid, systematic mutation set PMID:24360837
- CTF19: null, classical genetics PMID:18806213
- SDH4: null, heterozygous diploid, systematic mutation set PMID:14718172
- MIG1: null, classical genetics PMID:18806213
- YGL199C: null, homozygous diploid, systematic mutation set PMID:24360837
- YGL108C: null, heterozygous diploid, systematic mutation set PMID:24360837
- GCN5: null, heterozygous diploid, systematic mutation set PMID:24360837
- HTL1 (Htl1p): null, heterozygous diploid, systematic mutation set PMID:24360837
- PAT1: null, heterozygous diploid, systematic mutation set PMID:24360837; null, classical genetics, increased sensitivity to treatment with chlorpromazine at the MIC50 concentration where 30 μM is the PMID:28087837; null, systematic mutation set, increased sensitivity to treatment with chlorpromazine at a concentration of 180 μM, just below the  PMID:28087837
- CSF1: null, classical genetics PMID:18806213
- RSC4: null, heterozygous diploid, systematic mutation set PMID:24360837
- YIH1: null, heterozygous diploid, systematic mutation set PMID:24360837
- SAS5: null, heterozygous diploid, systematic mutation set PMID:14718172
- NPP1: null, heterozygous diploid, systematic mutation set PMID:24360837
- RIM101: null, classical genetics, increased sensitivity to treatment with chlorpromazine at the MIC75 concentration where 30 μM is the PMID:28087837; null, systematic mutation set, increased sensitivity to treatment with chlorpromazine at a concentration of 180 μM, just below the  PMID:28087837
- CTR9: null, classical genetics PMID:12395202
- TIF4631: null, homozygous diploid, systematic mutation set PMID:24360837
- YPT1: null, heterozygous diploid, systematic mutation set PMID:24360837
- SAS4: null, heterozygous diploid, systematic mutation set PMID:14718172
- RRT2: null, homozygous diploid, systematic mutation set PMID:24360837
- HPR1 (Hpr1p): null, classical genetics PMID:12395202
- RSC6: null, heterozygous diploid, systematic mutation set PMID:24360837
- BET5: null, heterozygous diploid, systematic mutation set PMID:24360837
- YLR280C: null, heterozygous diploid, systematic mutation set PMID:24360837
- SPT20: null, classical genetics, increased sensitivity to treatment with chlorpromazine at the MIC50 concentration where 30 μM is the PMID:28087837; null, systematic mutation set, increased sensitivity to treatment with chlorpromazine at a concentration of 180 μM, just below the  PMID:28087837
- MAL33: null, heterozygous diploid, systematic mutation set PMID:24360837
- DOP1: null, heterozygous diploid, systematic mutation set PMID:14718172
- YPL205C: null, homozygous diploid, systematic mutation set PMID:24360837
- SNF8: null, homozygous diploid, systematic mutation set PMID:24360837
- FUB1 (Fub1p): null, heterozygous diploid, systematic mutation set PMID:24360837
- VPS20: null, homozygous diploid, systematic mutation set PMID:24360837
- YLR169W: null, homozygous diploid, systematic mutation set PMID:24360837
- DUG2: null, heterozygous diploid, systematic mutation set PMID:24360837
- AFT1: null, classical genetics, increased sensitivity to treatment with chlorpromazine at the MIC50 concentration where 30 μM is the PMID:28087837; null, systematic mutation set, increased sensitivity to treatment with chlorpromazine at a concentration of 180 μM, just below the  PMID:28087837
- SBE22: null, heterozygous diploid, systematic mutation set PMID:24360837
- SLG1: null, homozygous diploid, systematic mutation set PMID:24360837
- APS1: null, homozygous diploid, systematic mutation set PMID:24360837
- SPO7: null, homozygous diploid, systematic mutation set PMID:24360837
- RPS30A: null, heterozygous diploid, systematic mutation set PMID:24360837
- RPB10: null, heterozygous diploid, systematic mutation set PMID:14718172
- MVP1: null, heterozygous diploid, systematic mutation set PMID:24360837
- YAF9: null, heterozygous diploid, systematic mutation set PMID:24360837
- MNL2: null, homozygous diploid, systematic mutation set PMID:24360837
- HAP5: null, systematic mutation set, increased sensitivity to treatment with chlorpromazine at a concentration of 180 μM, just below the  PMID:28087837
- PCT1: null, homozygous diploid, systematic mutation set PMID:24360837
- CHL1: null, classical genetics PMID:18806213
- LSM2: null, heterozygous diploid, systematic mutation set PMID:14718172
- ATG39: null, heterozygous diploid, systematic mutation set PMID:24360837
- DPB3: null, heterozygous diploid, systematic mutation set PMID:24360837
- YCR085W: null, heterozygous diploid, systematic mutation set PMID:24360837
- SET1: null, classical genetics PMID:11752412
- YIP5: null, homozygous diploid, systematic mutation set PMID:24360837
- CKB1: null, homozygous diploid, systematic mutation set PMID:24360837
- TCA17 (Tca17p): null, homozygous diploid, systematic mutation set PMID:24360837
- SEC61 (translocon subunit SEC61): null, heterozygous diploid, systematic mutation set PMID:14718172
- CSM1 (Csm1p): null, heterozygous diploid, systematic mutation set PMID:24360837
- PAF1: null, classical genetics PMID:12395202; null, classical genetics, increased sensitivity to treatment with chlorpromazine at the MIC75 concentration where 30 μM is the PMID:28087837; null, systematic mutation set, increased sensitivity to treatment with chlorpromazine at a concentration of 180 μM, just below the  PMID:28087837
- SEC16: null, heterozygous diploid, systematic mutation set PMID:14718172
- YNL296W: null, heterozygous diploid, systematic mutation set PMID:14718172; null, heterozygous diploid, systematic mutation set PMID:24360837
- CDC50: null, heterozygous diploid, systematic mutation set PMID:14718172; null, heterozygous diploid, systematic mutation set PMID:24360837
- ABF1: null, heterozygous diploid, systematic mutation set PMID:14718172
- AHC2 (Ahc2p): null, heterozygous diploid, systematic mutation set PMID:24360837
- DFG10: null, heterozygous diploid, systematic mutation set PMID:14718172; null, heterozygous diploid, systematic mutation set PMID:24360837
- DOT5 (thioredoxin peroxidase DOT5): null, heterozygous diploid, systematic mutation set PMID:24360837
- SUR1: null, homozygous diploid, systematic mutation set PMID:24360837
- YPT10: null, large-scale survey PMID:10407277
- HAB1: null, heterozygous diploid, systematic mutation set PMID:24360837
- FEN2: null, heterozygous diploid, systematic mutation set PMID:24360837
- ACL1: null, heterozygous diploid, systematic mutation set PMID:24360837
- BUD31: null, heterozygous diploid, systematic mutation set PMID:24360837
- YDR455C: null, homozygous diploid, systematic mutation set PMID:24360837
- TDH1: null, homozygous diploid, systematic mutation set PMID:24360837
- BDF1: null, homozygous diploid, systematic mutation set PMID:24360837
- PIK1: null, heterozygous diploid, systematic mutation set PMID:24360837
- HMO1: null, homozygous diploid, systematic mutation set PMID:24360837
- HCR1: null, homozygous diploid, systematic mutation set PMID:24360837
- TLG2: null, large-scale survey PMID:10407277
- VPS36: null, homozygous diploid, systematic mutation set PMID:24360837
- SWD1: null, classical genetics PMID:11752412
- CDC73: null, classical genetics PMID:12395202
- RBK1: null, heterozygous diploid, systematic mutation set PMID:24360837
- CCR4: null, classical genetics PMID:12395202
- MRX6: null, homozygous diploid, systematic mutation set PMID:24360837
- TVP18 (Tvp18p): null, heterozygous diploid, systematic mutation set PMID:24360837
- MIL1: null, homozygous diploid, systematic mutation set PMID:24360837
- APE3: null, heterozygous diploid, systematic mutation set PMID:24360837
- CIK1: null, classical genetics PMID:18806213
- ARP4: null, heterozygous diploid, systematic mutation set PMID:24360837
- ARP9: null, heterozygous diploid, systematic mutation set PMID:24360837
- ERV14: null, homozygous diploid, systematic mutation set PMID:24360837
- APL4 (AP-1 complex subunit gamma): null, homozygous diploid, systematic mutation set PMID:24360837
- LST7: null, homozygous diploid, systematic mutation set PMID:24360837
- BRE2: null, classical genetics PMID:11752412
- GYP1: null, homozygous diploid, systematic mutation set PMID:24360837
- YBR300C: null, heterozygous diploid, systematic mutation set PMID:24360837
- YCR049C: null, heterozygous diploid, systematic mutation set PMID:24360837
- ACT1: null, heterozygous diploid, systematic mutation set PMID:24360837
- RPS14A: null, heterozygous diploid, systematic mutation set PMID:24360837
- CBF2: null, heterozygous diploid, systematic mutation set PMID:14718172
- PTC6: null, heterozygous diploid, systematic mutation set PMID:24360837
- SMM1: null, heterozygous diploid, systematic mutation set PMID:24360837
- BSD2: null, heterozygous diploid, systematic mutation set PMID:24360837
- RPS0B: null, homozygous diploid, systematic mutation set PMID:24360837

Parent terms: is a resistance to chemicals: decreased
